Transcriptome analysis of early pregnancy vitamin D status and spontaneous preterm birth.
Homo sapiens, Enrichr library Enrichr Users Contributed Lists 2020

Set type: gene lists contributed by users
Resource: https://maayanlab.cloud/Enrichr

Genes (110):
ABCB10 ABCC4 ACP1 AHSP AK1 AK4 AK4P3 AKR1C1 AKR1C2 AKR1C3 AKR1C4 ALAD ALAS2 ALCAM APCS BCL2L1 BNIP3L BUB1 CA2 CAT CDH1 CEP78 CPOX CTNNAL1 CTSC
DDB1 DNAJC6 DTL DUSP10 EIF2B5 ELANE FECH FUS GABARAPL2 GCLC GLRX5 GPX1 GRPEL1 GTF2H4 GYPA GYPB GYPE HAAO HAUS6 HECTD3 HK1 HLCS HMBS HMMR HNRNPD
JUP KAT2B MKRN1 MKRN4P MRPL36 MRPS16 NF2 NME8 NOS3 NT5E ODC1 OLFM4 ORC1 OSBP2 OXTR PBX1 PDE3B PGM2L1 PHF20 PIK3R2 PLCD1 PNP POMC PRDX2 PSME4
PTCH1 PTH RAB29 RAB32 RAB8A RAD23A RHAG RHOU RIPK2 RNF14 RPL28 SEC61A2 SHARPIN SIAH2 SLC15A2 SLC28A2 SLC46A1 SLC9A3 SNRNP200 SNRPA SNRPC SOX6 SPTB STAU1 TADA2A
TNFAIP3 TOR1A UBE2H UBE2I UROD XPO7 YOD1 ZFAND4 ZMAT3 ZRANB1
